# eosinophil fate commitment

Organism: Homo sapiens
Source: Harmonizome dataset GO Biological Process Annotations 2015
Set type: biological process

The process in which the developmental fate of a cell becomes restricted such that it will develop into a eosinophil cell. A eosinophil is any of the immature or mature forms of a granular leukocyte with a nucleus that usually has two lobes connected by one or more slender threads of chromatin, and cytoplasm containing coarse, round granules that are uniform in size and which can be stained by the dye eosin. (Gene Ontology, GO_0035854)

Genes (2):
- GATA1 (GATA binding protein 1)
- GATA2 (GATA binding protein 2)

Link: http://amigo.geneontology.org/amigo/term/GO:0035854
